Organism: Homo sapiens
Source: Enrichr library DisGeNET
Set type: genes associated with a disease
Resource: https://www.disgenet.org

Genes (28):
ATP2A1, B4GAT1, CACNA1S, CHKB, DNM2, EPHA3, FKBP1A, FKBP1AP1, FKBP1AP2, FKBP1AP3, FKBP1AP4, FKRP, FKTN, IL6, ITGA7, LARGE1, LMNA, MYH7, MYL3, MYOT, NFATC1, RUNX2, RYR1, RYR2, SELENON,
SGCG, SLC26A3, SLC3A2

Set: Central Core Myopathy (disorder)
